Organism: Mus musculus
Source: TFLink, small- and large-scale evidence

Targets (2):
- Muc2 (mucin 2)
- Thbs1 (thrombospondin 1)

Transcription factor: Gc (vitamin D binding protein)
